Organism: Homo sapiens
Source: KEA3, GTEx.coexp library
Content: genes co-expressed with the kinase across GTEx samples

Co-expressed genes (300):
POU3F2, NLGN3, CADM2, TCEAL5, BEX4, LRP1B, DCX, DYNLL2, PTPRA, GET1, ATP6V0E2, TSPYL4, TTBK1, LHFPL3, SOX2, LINC00641, ALDH5A1, RANBP3L, SCN1A, LINC01114, RAB40B, B3GALT1, NAP1L3, ATP9A, AASDHPPT,
GAREM2, FAM181B, ARHGEF9, HPCAL4, MLC1, CTNNA2, CACNG7, POU3F3, LINC01963, ACBD7, GABRB3, MT3, OTUD6B-AS1, GRM3, ACSL6, PNMA8A, MRO, TCEAL2, HEPACAM, NTRK2, PSD2, MAPK4, FAM169A, NCAM2, RAB6B,
RUNDC3A, DNAL1, KIAA0319, GRIA3, CALM1, FAM107A, VSTM2B, EPB41L1, SCN3A, CA11, SCD5, BAIAP2-DT, LGI1, IL17D, KCNQ3, NPAS3, TERF2IP, ANK2, ARL3, PTPRZ1, ANKS1B, HSD11B1L, GDAP1L1, NRSN1, LIN28B-AS1,
BRSK1, FAM171B, ABI2, TTYH1, SLC1A3, CPNE6, FRRS1L, GRIK4, PPP1R3F, GPR37L1, SLC25A23, ABAT, SERP2, MEGF10, C2orf80, PPFIA2, ADCYAP1R1, GPRC5B, NALCN, PURG, ADGRB1, MAP7D2, HCN2, DCLK2, NR2E1,
NGRN, SEPTIN5, DIPK1C, CAMTA1, ASPNAT, AMZ1, SNN, PPP4R4, THRA, MAPK10, CRB1, SCG3, CPLX1, ATP1B2, SNPH, MAP3K10, WDFY3-AS2, FMN2, TNR, BRINP1, PREPL, SFXN5, GABRA4, USP46, OBI1-AS1,
KIF5C, MMD2, FBXL16, ELFN2, GRID1, WSB2, GSG1L, JAKMIP1, REEP2, DPF1, PIANP, HABP4, IDS, PCYT1B, SNX32, SNAP25-AS1, SMIM45, LRRN1, LRRC3B, TAGLN3, RGS20, PRKACB, ATP1A2, SCAMP1, NORAD,
ST8SIA3, ASTN1, WASF3, IGIP, PPP2R2C, PLPPR5, TMEM132A, LHX2, MIR9-1HG, DSCAM, CCDC106, MED29, KCNQ2, GNG3, DLG4, CHRNB2, CEND1, PANTR1, CEP15, SHISA7, CPE, RIMS4, JPH3, GNAO1, MAP2,
MAP1A, RGS7, KIF1A, CSPG5, DLGAP3, TMEM271, GPM6B, SERGEF, CASKIN1, ARHGEF26-AS1, PHACTR3, DDAH1, GABARAPL2, FBXO2, OMG, JAKMIP2, ACTR3B, SEPTIN3, PDZD4, LRRC4C, TPPP, TSPAN7, GAD1, MEGF8, NDRG2,
RNFT2, C18orf32, CTNND2, MIR9-2HG, LSAMP, SV2A, AQP4, MAGEE1, GPRASP3, GDAP1, PCDH10, KCNIP1, AP3M2, LRRTM2, CELF4, NKIRAS1, CDH20, STOX1, BAALC, NECAB2, FAIM2, SLC1A2, NDP, PFN2, LRRC4B,
KBTBD11, NRSN2, CELF5, YWHAE, NRG3, ARL6IP1, ADGRB3, LRRTM3, NCAN, PHYHIPL, CSRNP3, LRRC7, CSMD1, ALDOC, GABRG1, APBA1, GPM6A, STMN3, GRIA2, GLRB, JPH4, CGREF1, NYAP1, EFR3B, CHST1,
CYP46A1, NWD1, ETNPPL, APC2, ADGRB2, ASPHD1, MAGI2, MAPT, PPP2R2B, FAM168A, KIF3A, GPC5, DLG2, BEX2, PCDH9, PRNP, PNMA2, KIF3C, DEAF1, TMEFF1, SLC6A1, GABRA2, AIFM3, SNTG1, RNF11,
ZNF428, LINC01122, ARF3, LANCL2, KIF1B, GABBR1, HHIPL1, SLC9A6, SYT11, PACSIN1, MORN4, ARNT2, FOXG1, LMTK3, ADORA1, FAM120A2P, ASIC1, MYT1L, BCAN, NOL4, CHST10, CSMD3, TMEM132B, CDIP1, GABRB1

Kinase: ERBB4 (erb-b2 receptor tyrosine kinase 4)
